Compound: tryptamine
Species: Homo sapiens
Database: DSigDB
Evidence: PubChem bioassay activity

Targets (14):
- APOBEC3G (apolipoprotein B mRNA editing enzyme catalytic subunit 3G): Average IC50 1.66 uM
- CYP1A2 (cytochrome P450 family 1 subfamily A member 2)
- GRK2 (G protein-coupled receptor kinase 2)
- HTR1B (5-hydroxytryptamine receptor 1B)
- HTR1D (5-hydroxytryptamine receptor 1D)
- HTR1E (5-hydroxytryptamine receptor 1E)
- HTR1F (5-hydroxytryptamine receptor 1F)
- HTR2A (5-hydroxytryptamine receptor 2A)
- HTR2B (5-hydroxytryptamine receptor 2B)
- HTR2C (5-hydroxytryptamine receptor 2C)
- HTR5A (5-hydroxytryptamine receptor 5A)
- HTR7 (5-hydroxytryptamine receptor 7)
- MAP4K2 (mitogen-activated protein kinase kinase kinase kinase 2)
- NFKB1 (nuclear factor kappa B subunit 1): Potency 12.5893 uM
